Organism: Drosophila melanogaster
Source: TFLink, small-scale evidence

Targets (3):
- Dll (Distal-less): electrophoretic mobility shift assay [REDfly]; PMID 20965965, 15470419
- ftz (fushi tarazu): DNase I footprinting,inferred by curator [ORegAnno,REDfly]; PMID 20965965, 26578589, 10381570
- rpr (reaper): electrophoretic mobility shift assay [REDfly]; PMID 19282966, 20965965

Transcription factor: slp1 (sloppy paired 1)
